Organism: Homo sapiens
Source: Enrichr library UK Biobank GWAS v1
Set type: genes mapped to variants associated with a trait
Resource: https://www.ukbiobank.ac.uk/tag/gwas/

Genes (307):
CACNA1A, LHFPL4, BABAM2, MAOA, ADRA1A, DPP6, LCP2, GGTLC2, NAV2, SPTLC3, LY6G6C, SLC25A22, BARX1, RANBP17, CASZ1, EFHC2, DEPDC1, SH3RF3, KIF1C, CD34, AMY1C, CEBPB, FAM47C, ATP10B, NPHP3,
STXBP4, MAMDC2, SLC14A1, SOX5, FHIT, HDGFL1, LSMEM1, BTBD3, CTNNA3, RPS24, SOX1, WNT4, CCDC73, TET2, CA8, CFAP70, ABCA6, DEPDC1B, ZRANB2, NTMT2, MOCS2, SMC2, KIF2A, CSMD1, MARCHF1,
NRXN3, PPM1B, HSD17B13, MFSD2A, KLHL31, UBE2U, REG4, ELF5, STXBP6, PLPP4, LRRIQ3, GPC6, ATP2B2, TMEM74, FIGN, ZP3, ODR4, PDLIM1, BICD2, HNRNPD, WBP4, CCNL1, SYNCRIP, TNK2, PLXNA2,
DHX35, NCAM2, RBFOX1, AMIGO2, DUSP21, SMIM15, KIAA1549L, CACNA1E, TMCO1, CHRM3, MUCL3, TPRG1, PRPS2, RRP15, C8orf48, TMEM92, SAFB, CFAP418, ZBTB38, ADCY5, STK35, SLC31A1, SEPTIN9, TRIM32, MEX3C,
FOXP1, SDK1, P4HA1, DSCAM, RAPGEF2, SIPA1L2, NOMO1, BRD3, KLHL29, ANAPC1, SMARCA1, NSMCE1, LRRC4C, ALDH1B1, BMP15, DHX36, VAPA, CXCL12, EDNRA, SAMD12, EFNA5, FOXE1, NFIA, SGCA, SIPA1L1,
BFSP2, LZTS1, LINC02911, CCDC171, DLG5, LRRTM4, MTMR2, ADAMTS8, RAB33A, LRATD1, LIMD1, PTPN13, RBMS3, LINC02692, UNC5CL, GLIS3, ATP1B1, TYRP1, SMAD3, ADAMTSL3, PAX5, MYO16, CACNA2D1, LINC02914, PSMD12,
PDZRN3, SLC25A37, NEXN, PBX3, DMD, PCSK5, NT5E, IL2RG, RBM46, ZDHHC11, KCNAB1, BBS9, POMC, ARPP21, CACNB2, KIF13B, E2F2, KIF4A, PRR20A, ADAMTS17, DMRT2, IGSF11, PHIP, MAP2K6, PSAT1,
IMPG1, HTRA3, CNTNAP2, SLITRK1, BCKDHB, APCDD1L, SNX12, RSPO2, CACNG3, HUNK, FST, TM2D1, SNIP1, LRCH1, ADGRL4, OR10H2, SFRP1, INSC, TRIM50, CFAP47, NR3C2, MTRNR2L11, FOS, SPTLC1, NAMPTP1,
LCN12, DACH1, GADL1, MKI67, HEPH, MALRD1, STK32B, CLDN17, DSEL, PLA2G4A, LUZP2, DIP2C-AS1, KCTD1, IFI44, SLC2A2, DMRT1, AKAP13, EIF3H, RNGTT, CAV1, HMGCLL1, ZNF469, ADARB2, TNNI3K, RIMS1,
CAMTA2, PRKCE, BCL2, PDSS1, THOC2, CNTNAP5, TCF4, COL5A1, DCLK1, DDC, SP110, PRR23E, CNTN5, COL6A1, FYB2, MSX2, SETMAR, DISP1, PELP1, ABCA5, ARID5B, TMEM132C, CRLF3, SRL, TBC1D22A,
DIAPH2, RNF6, KRTAP19-8, PTCHD3, ZFP64, MRPS6, SSH2, FLRT3, CDH19, LRRC7, DGKG, MECOM, GRIK2, NEGR1, RGS3, DLG2, RAB6C, MTMR6, NTRK3, MOXD1, DAGLA, WNT10A, PCDH19, GIPC1, RSRC1,
IRS2, EHF, TBX2, COL6A5, ATP2C1, IBTK, SNX7, UQCRB, NMBR, TTLL7, PPP3CA, SCMH1, WSCD1, ADGRB3, VPS13C, RGS22, HRH2, FAM133A, ADCK1, MPDZ, MAP1LC3B2, FNDC3B, TMEM182, CTSO, MAP3K7,
TNMD, AMOT, HS3ST3B1, ADIPOQ, SNAI2, CDH18, DUSP1

Gene set: Right corneal hysteresis 5256 raw
